microRNA: hsa-miR-3690
Species: Homo sapiens
Database: DIANA-TarBase v9

Targets supported by HITS-CLIP (2):
TNC SPARC
